# lobular neoplasia

Organism: Homo sapiens
Source: Harmonizome dataset DISEASES Text-mining Gene-Disease Association Evidence Scores
Set type: disease
Association: gene-disease associations from automated text-mining of biomedical literature
Measurement: association by text-mining

Genes (30):
- CDH1 (cadherin 1)
- CD2BP2 (CD2 cytoplasmic tail binding protein 2)
- PPP3R1 (protein phosphatase 3 regulatory subunit B, alpha)
- CTNND1 (catenin delta 1)
- LINS1 (lines homolog 1)
- ERBB2 (erb-b2 receptor tyrosine kinase 2)
- ESR1 (estrogen receptor 1)
- PIP (prolactin induced protein)
- GABRE (gamma-aminobutyric acid type A receptor subunit epsilon)
- ESR2 (estrogen receptor 2)
- PABPC1 (poly(A) binding protein cytoplasmic 1)
- OXA1L (OXA1L mitochondrial inner membrane insertase)
- MIR183 (microRNA 183)
- HSP90AA1 (heat shock protein 90 alpha family class A member 1)
- PRLR (prolactin receptor)
- CTNNB1 (catenin beta 1)
- ANXA7 (annexin A7)
- KRT1 (keratin 1)
- EIF3A (eukaryotic translation initiation factor 3 subunit A)
- KRT5 (keratin 5)
- CAV1 (caveolin 1)
- NBPF10 (NBPF member 10)
- PGR (progesterone receptor)
- STAT5A (signal transducer and activator of transcription 5A)
- BRCA1 (BRCA1 DNA repair associated)
- TP53 (tumor protein p53)
- APPL1 (adaptor protein, phosphotyrosine interacting with PH domain and leucine zipper 1)
- CCND1 (cyclin D1)
- BRCA2 (BRCA2 DNA repair associated)
- KRT8 (keratin 8)
